Organism: Caenorhabditis elegans
Source: Gene Ontology annotations
Aspect: cellular component
Evidence codes: IBA biological aspect of ancestor

Genes annotated directly (2):
- gld-4 (Poly(A) RNA polymerase gld-4): part of, IBA
- mtr-4 (mRNA transport homolog 4): part of, IBA

GO term: TRAMP complex
A multiprotein complex having distributive polyadenylation activity of a variety of RNA substrates including hypomodified and incorrectly folded tRNAs, pre-snRNAs, pre-snoRNAs, incorrectly spliced or processed pre-mRNAs, cryptic unstable transcripts (CUTs), pre-rRNAs and rRNA fragments released as part of rRNA processing. In S. cerevisiae, the complex consists of either Pap2 (also known as Trf4) or Trf5, Air1 or Air2, and Mtr4, and is involved in RNA 3'-end processing and in RNA surveillance and quality control.
Identifier: GO:0031499
Parent terms: is a nuclear protein-containing complex
